GO term: protein tyrosine phosphatase activity
Species: Dictyostelium discoideum
Database: Gene Ontology annotations
Description: Catalysis of the reaction: protein tyrosine phosphate + H2O = protein tyrosine + phosphate.
Identifier: GO:0004725
Parent terms: is a phosphoprotein phosphatase activity
Child terms with annotated genes: MAP kinase tyrosine phosphatase activity (4)
Aspect: molecular function
Evidence codes: IBA biological aspect of ancestor; IDA direct assay; IEA electronic annotation; ISS sequence or structural similarity

Genes annotated directly (5):
- cnrN (C2 tensin-type domain-containing protein): enables, IBA
- pten (3-phosphatidylinositol 3-phosphatase): enables, IEA; ISS; IBA
- ptpB (phosphotyrosine phosphatase ptp2): enables, IDA PMID:8226777; IEA
- cdc25 (rhodanese-like domain-containing protein): enables, IEA; IBA; ISS PMID:15351882
- ptpC (phosphotyrosine phosphatase ptp3): enables, IDA PMID:18305004; IDA PMID:8628311; IEA

Genes annotated directly: enables, IEA; IBA (5):
DDB_G0292920, DDB_G0272662, DDB_G0269404, acp1, DDB_G0292024

Genes annotated directly: enables, IEA (28):
- DDB_G0267992 (hypothetical protein)
- DDB_G0271350 (hypothetical protein)
- DDB_G0271860 (hypothetical protein)
- DDB_G0273199 (hypothetical protein)
- DDB_G0273729 (hypothetical protein)
- DDB_G0275865 (hypothetical protein)
- DDB_G0278311 (myotubularin-related protein)
- DDB_G0281845 (hypothetical protein)
- DDB_G0281963 (hypothetical protein)
- DDB_G0283417 (hypothetical protein)
- DDB_G0283851 (hypothetical protein)
- DDB_G0284481 (hypothetical protein)
- DDB_G0285449 (hypothetical protein)
- DDB_G0285459 (hypothetical protein)
- DDB_G0285909 (hypothetical protein)
- DDB_G0285967 (C2 tensin-type domain-containing protein)
- DDB_G0288731 (GRAM domain-containing protein)
- DDB_G0289807 (hypothetical protein)
- DDB_G0289979 (C2 calcium/lipid-binding region-containing protein)
- DDB_G0292880 (hypothetical protein)
- DDB_G0293258 (myotubularin-related protein)
- DG1060 (hypothetical protein)
- mkpA (MAP kinase phosphatase)
- mpl1 (leucine-rich repeat-containing protein)
- mpl2 (leucine-rich repeat-containing protein)
- mpl3 (leucine-rich repeat-containing protein)
- ptpA1-1 (protein-tyrosine phosphatase 1)
- ptpA1-2 (protein-tyrosine phosphatase 1)
